GO term: regulation of phosphate transmembrane transport
Species: Saccharomyces cerevisiae S288C
Database: Gene Ontology annotations
Description: Any process that modulates the frequency, rate or extent of phosphate transmembrane transport.
Identifier: GO:2000185
Synonyms: regulation of phosphate membrane transport
Parent terms: is a regulation of phosphate transport; is a regulation of transmembrane transport
Regulates: regulates phosphate ion transmembrane transport
Aspect: biological process
Evidence codes: IGI genetic interaction; IMP mutant phenotype

Genes annotated directly (4):
- AFT2 (Aft2p): involved in, IMP PMID:27618952
- PHO87 (SPX domain-containing inorganic phosphate transporter): involved in, IGI with PHO90 PMID:12821119; IGI with PHO91 PMID:12821119
- PHO90 (SPX domain-containing inorganic phosphate transporter): involved in, IGI with PHO87 PMID:12821119; IGI with PHO91 PMID:12821119
- PHO91 (Pho91p): involved in, IGI with PHO87 PMID:12821119; IGI with PHO90 PMID:12821119
